Organism: Pseudomonas aeruginosa PAO1
Source: Gene Ontology annotations
Aspect: molecular function
Evidence codes: IBA biological aspect of ancestor; IEA electronic annotation

Genes annotated directly (1):
- obg (GTPase ObgE): enables, IEA; IBA

Genes annotated directly: enables, IEA (27):
moaA1, ffh, typA, PA4952, era, PA0344, fusA1, PA5492, infB, mobA, purA, fusA2, prfC, ftsY, PA4673, PA4943, PA5567, lepA, selB, PA4358, PA4465, PA3799, moaA2, ftsZ, cysN,
tufA, flhF

GO term: GTP binding
Binding to GTP, guanosine triphosphate.
Identifier: GO:0005525
Parent terms: is a guanyl ribonucleotide binding; is a purine ribonucleoside triphosphate binding; is a anion binding
